Mitochondrial Complex Deficiency
Homo sapiens, Enrichr library GeDiPNet 2023

Set type: genes associated with a disease
Resource: http://gedipnet.bicnirrh.res.in/

Genes (64):
ACAD9, ATP5F1A, ATP5F1D, ATP5F1E, ATPAF2, BCS1L, CFAP92, CYC1, DALRD3, ELAC2, FOXRED1, HIF1AN, LBHD1, LYRM7, MT-ATP6, MT-ND1, MT-ND2, MT-ND3, MT-ND4, MTFMT, NDUFA1, NDUFA10, NDUFA11, NDUFA12, NDUFA13,
NDUFA2, NDUFA6, NDUFA9, NDUFAF1, NDUFAF2, NDUFAF3, NDUFAF4, NDUFAF5, NDUFAF6, NDUFB10, NDUFB11, NDUFB3, NDUFB8, NDUFB9, NDUFS1, NDUFS2, NDUFS3, NDUFS4, NDUFS6, NDUFS7, NDUFS8, NDUFV1, NDUFV2, NDUFV2-AS1, NUBPL,
SDHA, SDHAF1, SDHB, SDHD, SLC25A10, SMDT1, TIMMDC1, TMEM126B, TTC19, UQCC2, UQCC3, UQCRB, UQCRC2, UQCRQ
